Gene set: Colon - Transverse Female 20-29
Species: Homo sapiens
Database: Enrichr library GTEx Tissues V8 2023
Set type: genes expressed above or below average in a tissue or tissue sample
Resource: https://gtexportal.org/home/

Up-regulated or higher (100):
- SATB2 (SATB homeobox 2)
- MISP (mitotic spindle positioning)
- NXPE1 (neurexophilin and PC-esterase domain family member 1)
- UGT1A8 (UDP glucuronosyltransferase family 1 member A8)
- EPHB2 (EPH receptor B2)
- CASP6 (caspase 6)
- SELENBP1 (selenium binding protein 1)
- PRR15 (proline rich 15)
- URAD (ureidoimidazoline (2-oxo-4-hydroxy-4-carboxy-5-) decarboxylase)
- GPR35 (G protein-coupled receptor 35)
- MUC12 (mucin 12, cell surface associated)
- REP15 (RAB15 effector protein)
- TMEM236 (transmembrane protein 236)
- CLCA1 (chloride channel accessory 1)
- CDC42EP5 (CDC42 effector protein 5)
- SLC9A2 (solute carrier family 9 member A2)
- GUCY2C (guanylate cyclase 2C)
- LRRC19 (leucine rich repeat containing 19)
- PPP1R14D (protein phosphatase 1 regulatory inhibitor subunit 14D)
- TSPAN8 (tetraspanin 8)
- CDH17 (cadherin 17)
- NXPE2 (neurexophilin and PC-esterase domain family member 2)
- LYPD8 (LY6/PLAUR domain containing 8)
- COXFA4L3 (cytochrome c oxidase associated subunit FA4L3)
- ETHE1 (ETHE1 persulfide dioxygenase)
- ZG16 (zymogen granule protein 16)
- SLC44A4 (solute carrier family 44 member 4)
- UGT1A10 (UDP glucuronosyltransferase family 1 member A10)
- CA1 (carbonic anhydrase 1)
- EFNA2 (ephrin A2)
- MTMR11 (myotubularin related protein 11)
- UGT2B17 (UDP glucuronosyltransferase family 2 member B17)
- HEPACAM2 (HEPACAM family member 2)
- CALML4 (calmodulin like 4)
- MS4A12 (membrane spanning 4-domains A12)
- BCL2L15 (BCL2 like 15)
- ATOH1 (atonal bHLH transcription factor 1)
- FCGBP (Fc gamma binding protein)
- CCL15 (C-C motif chemokine ligand 15)
- UGT2A3 (UDP glucuronosyltransferase family 2 member A3)
- FABP1 (fatty acid binding protein 1)
- ATP10B (ATPase phospholipid transporting 10B (putative))
- ST6GALNAC1 (ST6 N-acetylgalactosaminide alpha-2,6-sialyltransferase 1)
- B3GNT6 (UDP-GlcNAc:betaGal beta-1,3-N-acetylglucosaminyltransferase 6)
- LRRC31 (leucine rich repeat containing 31)
- RETNLB (resistin like beta)
- ADTRP (androgen dependent TFPI regulating protein)
- PLS1 (plastin 1)
- DQX1 (DEAQ-box RNA dependent ATPase 1)
- GPA33 (glycoprotein A33)
- ISX (intestine specific homeobox)
- NOX1 (NADPH oxidase 1)
- LGALS4 (galectin 4)
- AGR3 (anterior gradient 3, protein disulphide isomerase family member)
- HHLA2 (HHLA2 member of B7 family)
- NANS (N-acetylneuraminate synthase)
- PRELID2 (PRELI domain containing 2)
- B4GALNT2 (beta-1,4-N-acetyl-galactosaminyltransferase 2 (SID blood group))
- CDX1 (caudal type homeobox 1)
- SLC35A3 (solute carrier family 35 member A3)
- CLRN3 (clarin 3)
- IHH (Indian hedgehog signaling molecule)
- ATP2C2 (ATPase secretory pathway Ca2+ transporting 2)
- SLC26A3 (solute carrier family 26 member 3)
- MARVELD3 (MARVEL domain containing 3)
- MIER3 (MIER family member 3)
- RXFP4 (relaxin family peptide/INSL5 receptor 4)
- KRT20 (keratin 20)
- PHGR1 (proline, histidine and glycine rich 1)
- HOXB9 (homeobox B9)
- EPS8L3 (EPS8 signaling adaptor L3)
- PYY (peptide YY)
- ENTPD8 (ectonucleoside triphosphate diphosphohydrolase 8)
- BEST2 (bestrophin 2)
- KRT8 (keratin 8)
- NXPE4 (neurexophilin and PC-esterase domain family member 4)
- ATP8B1 (ATPase phospholipid transporting 8B1)
- CEACAM7 (CEA cell adhesion molecule 7)
- LEFTY1 (left-right determination factor 1)
- HSD11B2 (hydroxysteroid 11-beta dehydrogenase 2)
- CLDN3 (claudin 3)
- DSG2 (desmoglein 2)
- PLA2G10 (phospholipase A2 group X)
- EPCAM (epithelial cell adhesion molecule)
- PIGR (polymeric immunoglobulin receptor)
- MUC13 (mucin 13, cell surface associated)
- GAL3ST2 (galactose-3-O-sulfotransferase 2)
- HTR3E (5-hydroxytryptamine receptor 3E)
- CDX2 (caudal type homeobox 2)
- FXYD3 (FXYD domain containing ion transport regulator 3)
- CLDN7 (claudin 7)
- CES3 (carboxylesterase 3)
- CA7 (carbonic anhydrase 7)
- SLC26A2 (solute carrier family 26 member 2)
- CEACAM5 (CEA cell adhesion molecule 5)
- MUC4 (mucin 4, cell surface associated)
- TRABD2A (TraB domain containing 2A)
- ANKDD1B (ankyrin repeat and death domain containing 1B)
- ST14 (ST14 transmembrane serine protease matriptase)
- TSPAN1 (tetraspanin 1)
